Organism: Mus musculus
Source: MSigDB 2026.2.Mm, Mammalian Phenotype Ontology

Members (13):
Arhgef9, Atp1a2, Dcaf11, Gabbr2, Hprt1, Insyn1, Mecp2, Mir501, Mkln1, Nlgn2, Rbfox3, Syn2, Xpo4

Gene set: MP_ABNORMAL_HIPPOCAMPUS_PHYSIOLOGY
any functional anomaly related to processes in the deep lying structure of the cerebrum involved with memory storage and spatial navigation
Exact source: MP:0012006
